Organism: Mus musculus
Source: miEAA, miRPathDB GO Biological process mature

microRNAs (1):
mmu-miR-211-5p

microRNA set: sensory perception of mechanical stimulus
